# regulation of bone development

Organism: Homo sapiens
Source: Gene Ontology annotations
Aspect: biological process
Evidence codes: IEA electronic annotation; ISS sequence or structural similarity

Any process that modulates the frequency, rate or extent of bone development.

Genes annotated directly (2):
- KAT2A (lysine acetyltransferase 2A): involved in, ISS
- TNN (tenascin N): involved in, IEA

Further genes annotated to more specific terms (5):
BGLAP, GGCX, GHRL, TAPT1, TMEM119

Identifier: GO:1903010
Parent terms: is a regulation of multicellular organismal development
Regulates: regulates bone development
Child terms with annotated genes: negative regulation of bone development (2); positive regulation of bone development (3)
